Organism: Homo sapiens
Source: miEAA, miRTarBase mature

microRNAs (68):
- hsa-miR-10a-3p
- hsa-miR-519c-3p
- hsa-miR-372-3p
- hsa-miR-373-3p
- hsa-miR-146b-3p
- hsa-miR-1233-3p
- hsa-miR-4726-3p
- hsa-miR-302c-3p
- hsa-miR-431-5p
- hsa-miR-520b-3p
- hsa-miR-6810-5p
- hsa-miR-100-3p
- hsa-miR-3194-5p
- hsa-miR-519b-3p
- hsa-miR-1468-3p
- hsa-miR-19b-3p
- hsa-miR-1301-3p
- hsa-miR-302a-3p
- hsa-miR-3666
- hsa-miR-520e-3p
- hsa-miR-548f-5p
- hsa-miR-4652-5p
- hsa-miR-3191-3p
- hsa-miR-302d-3p
- hsa-miR-651-3p
- hsa-miR-520d-3p
- hsa-miR-548x-5p
- hsa-miR-4520-2-3p
- hsa-miR-130a-3p
- hsa-miR-6830-5p
- hsa-miR-520a-3p
- hsa-miR-519a-3p
- hsa-miR-548aj-5p
- hsa-miR-3144-5p
- hsa-miR-5699-3p
- hsa-miR-138-5p
- hsa-miR-6779-3p
- hsa-miR-6807-5p
- hsa-miR-130b-3p
- hsa-miR-4421
- hsa-miR-302b-3p
- hsa-miR-1252-3p
- hsa-miR-3662
- hsa-miR-93-3p
- hsa-miR-302e
- hsa-miR-1225-3p
- hsa-miR-1-3p
- hsa-miR-432-5p
- hsa-miR-339-5p
- hsa-miR-370-3p
- hsa-miR-6809-5p
- hsa-miR-500b-3p
- hsa-miR-218-5p
- hsa-miR-596
- hsa-miR-1199-3p
- hsa-miR-520c-3p
- hsa-miR-548aw
- hsa-miR-4520-3p
- hsa-miR-2467-5p
- hsa-miR-454-3p
- hsa-miR-1276
- hsa-miR-125a-3p
- hsa-miR-6893-3p
- hsa-miR-301b-3p
- hsa-miR-548g-5p
- hsa-miR-4295
- hsa-miR-301a-3p
- hsa-miR-19a-3p

microRNA set: BLCAP
